Organism: Nakaseomyces glabratus CBS 138
Source: Gene Ontology annotations
Aspect: molecular function
Evidence codes: IEA electronic annotation

Genes annotated directly (2):
- CAGL0F06237g: enables, IEA
- MCM1 (MCM1): enables, IEA

Further genes annotated to more specific terms (9):
- AP1
- CAGL0D01012g
- CAGL0F08151g
- CAGL0I06688g
- CAGL0J09878g
- PDC2 (Pdc2p)
- SKN7 (kinase-regulated stress-responsive transcription factor SKN7)
- SWI6 (transcriptional regulator SWI6)
- THI3 (branched-chain-2-oxoacid decarboxylase THI3)

GO term: cis-regulatory region sequence-specific DNA binding
Binding to a specific upstream regulatory DNA sequence (transcription factor recognition sequence or binding site, located in cis relative to the transcription start site (i.e., on the same strand of DNA) of a gene transcribed by some RNA polymerase. Cis-regulatory sites are often referred to as a sequence motifs, enhancers, or silencers.
Identifier: GO:0000987
Parent terms: is a transcription cis-regulatory region binding
Child terms with annotated genes: RNA polymerase II cis-regulatory region sequence-specific DNA binding (6); RNA polymerase III cis-regulatory region sequence-specific DNA binding (3)
